# MHC class II protein complex assembly

Organism: Rattus norvegicus
Source: Gene Ontology annotations
Aspect: biological process
Evidence codes: ISO sequence orthology

The aggregation, arrangement and bonding together of a set of components to form an MHC class II protein complex.

Genes annotated directly (1):
- RT1-DMb (RT1 class II, locus DMb): involved in, ISO

Further genes annotated to more specific terms (8):
B2m, RT1-Bb, RT1-Db1, RT1-Da, RT1-DMa, RT1-Ha, RT1-Ba, RT1-B

Identifier: GO:0002399
Parent terms: is a MHC protein complex assembly
Child terms with annotated genes: peptide antigen assembly with MHC class II protein complex (9)
